Organism: Homo sapiens
Source: Harmonizome dataset ChEA Transcription Factor Targets
Set type: transcription factor
Association: target gene-transcription factor associations from low-throughput or high-throughput transcription factor functional studies
Measurement: association by data aggregation

Genes (531):
ABCA4, ABCC1, ABTB3, ACP1, ACSF2, ACTR3B, ADAMTS4, ADAMTSL2, ADAMTSL4, ADCY9, ADGRB2, ADGRG6, ADGRL1, ADRB1, AFDN, AGPAT3, AIDA, AIF1L, AK5, ALDOB, AMOT, AMOTL2, ANGPTL8, ANKFN1, ANKLE1,
ANKRD11, ANKRD37, ANO8, ANP32A, AP1AR, APBB1IP, APLNR, APOA1, AQP3, ARAP1, ARF1, ARFGAP2, ARHGAP40, ARHGAP44, ARHGEF19, ARID1A, ARL8A, ARMC12, ARRDC3, ASB17, ASXL2, ATF6B, ATG16L2, ATOH8, ATP13A2,
ATXN2, ATXN7L3, AXIN2, BACC1, BAHCC1, BBC3, BCL2L11, BCL9, BIN1, BIRC6, BMAL1, BMF, BOC, BRMS1L, BRPF3, BTBD16, BTG1, BTG3, C14orf180, C15orf61, C1GALT1C1, CABYR, CACNA2D1, CACTIN, CALM2,
CAPG, CASR, CBFA2T2, CBR3, CCDC166, CCDC43, CCDC88A, CCIN, CCL2, CCN1, CCNI, CCR10, CD83, CDC27, CDC7, CDK5R1, CDK5RAP2, CDK8, CDRT4, CENPU, CEP135, CETN3, CFB, CHD2, CHD7,
CHGB, CHMP4B, CHRDL1, CHRM4, CLDN12, CLMN, CLOCK, CLRN1, CLXN, CMYA5, CNIH1, CNOT4, CNOT6, COA3, COL13A1, COL6A6, COPB1, COQ8A, CORO2B, CPN2, CRIPTO, CRK, CSF1, CSMD3, CTNNA3,
CTNNB1, CUEDC1, CUL3, CUX1, CYB5A, DAAM2, DAP, DAPK1, DAPK3, DCAF10, DDX6, DHCR24, DHRS13, DIAPH1, DIAPH3, DICER1, DKK3, DMXL1, DNMBP, DNTTIP1, DPF1, DPP9, DUSP6, EEF1AKMT1, EHF,
EIF4ENIF1, ELF2, ELP3, ELP6, ENO1, EPB41L1, ERBB3, ERBIN, ERCC6L2, ERRFI1, ETV5, EXT1, EYA2, EZH1, FAM110A, FAM167A, FAM180A, FAM227B, FAM43A, FAM89A, FAT2, FBLN5, FBRSL1, FBXO2, FBXO43,
FCGRT, FDXACB1, FDXR, FHIT, FIGNL1, FILIP1L, FNDC3B, FNTA, FRMD4B, FRS3, GAP43, GART, GATB, GGA1, GLUL, GNB1, GNG4, GPATCH8, GPRC5A, GPRIN3, GRAMD1A, GRM4, H3-3B, HAAO, HDAC2,
HEXB, HEXD, HEXIM1, HEXIM2, HIC2, HIF1AN, HMGA1, HMGB4, HMOX2, HNRNPH3, HNRNPU, HOXB3, HSPA4, HTRA1, HTRA3, ID4, IGF2BP3, IGF2R, IGSF10, IL4I1, IL6R, ING1, INSIG1, IPO13, IRF2BP2,
IRF2BPL, ITFG1, ITGA2, ITIH4, JDP2, JPH2, JUN, KANK2, KCMF1, KCNJ16, KCNJ6, KCTD16, KICS2, KIDINS220, KIF13B, KIT, KLF6, KLK7, KPNA1, KRR1, LAMC1, LANCL2, LANCL3, LGALS1, LGMN,
LHFPL2, LIMD1, LNX1, LRRC32, LRRC4C, LRRC66, LRRC9, MALAT1, MALSU1, MAML3, MANBA, MAPK11, MAPK4, MCFD2, MED17, MED27, MEX3B, MGMT, MGST2, MICALL2, MIR26B, MIR511, MIR568, MIR99A, MIR99B,
MMP8, MPLKIP, MPND, MRGPRX3, MRPL12, MRPS18A, MTA1, MTF2, MUC1, MUCL1, MYL12B, MYLIP, NCOR2, NDE1, NDUFAF2, NECTIN2, NEDD1, NET1, NEURL2, NEUROG1, NFAT5, NFIL3, NFYB, NHERF1, NHLRC1,
NHSL2, NMUR2, NNAT, NOBOX, NPAS2, NPTXR, NR2E3, NR4A2, NREP, NRP2, NSUN6, NTN1, NUDT1, OCIAD1, OLIG3, OSMR, P4HA1, P4HA2, PABIR1, PAFAH1B2, PALM2AKAP2, PALMD, PAMR1, PAXBP1, PAXX,
PCDH19, PCDHGC3, PCIF1, PDE8A, PDGFC, PDP2, PDRG1, PDZRN3, PEBP4, PELO, PGAP4, PGP, PHLDA2, PHLDB1, PIN4, PKDCC, PLCG1, PLEKHA6, PLEKHG6, PLXND1, PNRC1, POLL, POLR3K, POMGNT2, POPDC3,
POU2F1, PPP1R15A, PPP2R5E, PREB, PRICKLE1, PRPF18, PRSS42P, PSAP, PTGIS, PTP4A3, PTPRG, QPCT, QSER1, QTMAN, RAB5A, RAD18, RANBP10, RARB, RASSF4, RBM33, RBM47, RELL1, RERE, RGS3, RHOF,
RIC8B, RILPL2, RLIM, RNF115, RNF182, RNF7, ROPN1, RORA, RPL6, RPUSD4, RREB1, RUSC2, SATL1, SCARNA17, SCCPDH, SCFD1, SCNN1A, SCUBE2, SDCBP2, SEC22B, SEMA6A, SERTAD2, SETD1A, SF3A3, SFI1,
SFSWAP, SGMS1, SGPP2, SGSM3, SIK1, SLC10A4, SLC12A9, SLC25A12, SLC35D4, SLC35F5, SLC38A12, SLC38A3, SLC45A1, SLC8B1, SMTNL2, SNAP25, SNRNP70, SNTA1, SNX2, SNX25, SOCS1, SOD1, SOX12, SOX4, SPAST,
SPPL2C, SPRED2, SRD5A2, SREK1, SRGN, SSBP2, SSC4D, ST3GAL3, ST6GAL1, ST7L, STARD13, STAT2, STK10, STK24, STRA13, STX4, SUFU, SULF1, SUSD1, SYNM, SYTL3, TARBP1, TBC1D16, TBC1D17, TCF21,
TCP11, TECPR1, TELO2, TEX2, TFAP2A, TGDS, TGFBR2, THAP1, TIAM2, TIPARP, TJP1, TLR5, TMC1, TMCO5A, TMCO6, TMEM125, TMEM176B, TMEM177, TMEM18, TMEM217, TMEM87A, TMEM97, TMPO, TNFSF15, TNRC18,
TOB1, TOR1AIP1, TP53RK, TRAPPC13, TRAPPC6B, TRIR, TSC22D4, TSGA10, TSN, TSPAN4, TSPAN9, TTC29, TTLL12, TXNDC11, TXNL4A, UBAP2, UBE2W, UBL4A, UBQLN1, UCK1, UCK2, UNK, UQCC4, UQCRC1, USP36,
UXS1, VANGL1, VAT1L, VDR, VGLL4, VPS16, VTCN1, VTI1B, WASF2, WDR26, WDR41, WDR75, WNT2, WNT7A, XIRP1, XTBD1, ZBTB6, ZBTB8A, ZBTB9, ZC4H2, ZFP36L1, ZFP36L2, ZFP62, ZMYND11, ZNF462,
ZNF616, ZNF622, ZNF652, ZNF704, ZNF746, ZNF800

Gene set: NFIB
nuclear factor I/B.  (NCBI Entrez Gene Database, 4781)
Link: http://www.ncbi.nlm.nih.gov/gene/4781
